human papillomavirus 42: curated Gene Ontology annotations
Source: UniProt-GOA
Evidence codes: ISS sequence or structural similarity

host cell cytoplasm (cellular component, GO:0030430)
- E4 (Protein E4): located in, ISS

host cell nucleus (cellular component, GO:0042025)
- E4: located in, ISS
- P0DOW8 (Protein E8^E2C): located in, ISS
